Organism: Mus musculus
Source: Rat Genome Database disease ontology annotations
Evidence codes: EXP inferred from experiment; IAGP association of genotype and phenotype; IDA direct assay; IEP expression pattern; IMP mutant phenotype; ISO sequence orthology

Genes annotated directly (467):
- Nos3: ISO from CTD PMID:10514107; ISO PMID:12384247; ISO PMID:17413318; 1 more | onset, ISO PMID:10514107
- Mbl2: ISO PMID:9631454 | susceptibility, ISO PMID:23348713
- Cacna1c: IEP PMID:23403102
- Ephb2: ameliorates, IDA PMID:21113149
- Reln: ISO PMID:12645087; ISO PMID:20025970; ISO from CTD PMID:20610758
- Trf: ISO from CTD PMID:15060098; ISO from ClinVar PMID:25741868
- Pcmt1: ISO PMID:8736634
- Ngb: treatment, ISO PMID:23428737
- Rcan1: ISO PMID:11483593
- Pik3cg (phosphatidylinositol-4,5-bisphosphate 3-kinase catalytic subunit gamma): IMP PMID:20025958
- Nrgn: ISO PMID:9329454
- Ins1: ISO PMID:17448147
- Hmgcr: ISO PMID:17724290
- Calm1: ISO from CTD PMID:11470324; ISO PMID:11470324
- Bcan: IEP PMID:20180882
- Ctsd (cathepsin D): ISO PMID:11304834
- Pnmt: onset, ISO PMID:11378842
- Aqp4: ISO PMID:21107133
- Kcnc1: IEP PMID:21912965
- Eef2k: ISO PMID:16098202
- Amfr: ISO from CTD PMID:22313999
- Tardbp: IEP PMID:21070634; ISO PMID:21376022
- Ccdc6 (coiled-coil domain containing 6): ISO from CTD PMID:33589840
- Cdk7: ISO PMID:11124424
- Gstp1: IEP PMID:23211594; ISO PMID:24584466 | onset, ISO PMID:17911365 | susceptibility, ISO PMID:15805147
- Chrnb2: ISO from CTD PMID:17192785
- Hdac2: IEP PMID:22388814
- Stox1: severity, ISO PMID:20110611
- F2: ISO from CTD PMID:8333868
- Mthfr: ISO from CTD PMID:17192785
- Lrp1: IAGP from MouseDO; IEP PMID:19150622; ISO PMID:9635959 | treatment, ISO PMID:29115637
- Igfbp2: ISO PMID:18479783
- Csnk1e: ISO PMID:10514399
- Bak1: ISO PMID:9507158
- Napb (N-ethylmaleimide sensitive fusion protein attachment protein beta): ISO PMID:11244216
- Agtr1a: ISO PMID:8666063 | treatment, ISO PMID:21929736
- Ccng1: ISO PMID:12214116
- Ndufa6: ISO PMID:26943237
- Ttr: ISO PMID:16552785
- Pilra: ISO from CTD PMID:33589840
- Clu: ISO from CTD PMID:19734902; ISO PMID:9560017
- Ndufa2: ISO PMID:28474567
- Slc8a1: ISO PMID:21382638
- Epha4: IEP PMID:19542617; ISO PMID:19542617
- Il6: treatment, ISO PMID:27088818
- Ppp2r2b: ISO PMID:21029765
- Crebbp: treatment, IDA PMID:21149712; IEP PMID:17760871
- Ccr5 (C-C motif chemokine receptor 5): ISO PMID:15979806; ISO PMID:9665462
- Gdnf: ISO PMID:22081608 | treatment, IEP PMID:30776009
- Abat: ISO PMID:1627256
- Ndufb3: ISO PMID:28474567
- Ntf3: ISO PMID:9502217
- Ldlr: IMP PMID:21755005; ISO PMID:15585340; ISO PMID:15689450; 1 more
- Tmed10: ISO PMID:18652896
- Igf2: IEP PMID:24887203; ISO from CTD PMID:15750215; ISO PMID:16627931; 1 more | treatment, IDA PMID:21040071
- Chat: ISO PMID:12401548; ISO PMID:16834974
- Snap91: IEP PMID:20847448; ISO PMID:20847448
- Casp9: ISO PMID:12633148 | treatment, ISO PMID:29777699
- Igf1: IEP PMID:23740209; ISO from CTD PMID:15750215; ISO PMID:24301648 | onset, IEP PMID:24301648; ISO PMID:24054991 | susceptibility, ISO PMID:23089282 | treatment, ISO PMID:10399774
- Casp6: ISO PMID:12633148
- Dync1h1: ISO PMID:9402150
- Sell: severity, ISO PMID:21484243
- Nrg1: IEP PMID:12528817; ISO PMID:27558862; ISO PMID:29914798 | disease progression, ISO PMID:29295823
- Ppp1r9b: IEP PMID:23764848 | severity, ISO PMID:23764848
- Mapk3: treatment, IDA PMID:28079060
- Gss: ISO PMID:15693022
- Lrp1b: onset, IEP PMID:23150673
- Alox15: IMP PMID:20570249; ISO PMID:15111312
- Fadd: ISO PMID:16085017
- Cebpb: ISO PMID:12391607 | treatment, IDA PMID:23911420
- Plau: IAGP from MouseDO; IDA PMID:21860091; ISO from CTD; 2 more
- Cdk5: ISO PMID:15917097 | treatment, IDA PMID:28085018; ISO PMID:28269780
- Sirt1: IEP PMID:17581637 | treatment, IDA PMID:16751189
- Nbn: ISO PMID:15337312
- Apc: ISO PMID:11547943
- Grk5: IAGP PMID:18522748
- Il7 (interleukin 7): ISO PMID:22571981
- Epo (erythropoietin): treatment, ISO PMID:22004348; ISO PMID:23813967
- Mir505: ISO from CTD PMID:25992776
- Tbp: ISO PMID:15193429
- Dnm1l: ISO PMID:19605646
- Hnrnpa2b1: ISO PMID:22628224
- Nectin2: ISO PMID:22159054; ISO from CTD PMID:29107063
- Kcnc4: IEP PMID:21912965; ISO PMID:15485486
- Pcsk1n: ISO PMID:14746899
- Baiap2 (brain-specific angiogenesis inhibitor 1-associated protein 2): ISO PMID:23537733
- Irs2: IEP PMID:24887203; IMP PMID:19487308 | severity, ISO PMID:18479783
- Slc2a1: ISO PMID:8179300
- Lrp8: ISO PMID:12399018
- Casp12 (caspase 12): treatment, ISO PMID:29126976
- Mapk14: ISO PMID:20529587 | treatment, IMP PMID:17784957
- Bcl2l2: ISO PMID:15147516 | treatment, ISO PMID:20460763
- Hadha: ISO PMID:25260493
- Maoa: ISO PMID:1627256
- Mfn1: ISO PMID:19605646
- Bin1: ISO from CTD PMID:21460841
- Pin1 (peptidyl-prolyl cis/trans isomerase, NIMA-interacting 1): IAGP from MouseDO
- Ambra1: IEP PMID:23910655
- Cyp2d22: ISO from CTD PMID:7574463
- Ptger4: IMP PMID:22044482
- Eif2ak2 (eukaryotic translation initiation factor 2-alpha kinase 2): IDA PMID:24315369; ISO PMID:15567511
- Arc: ISO from CTD PMID:18503570
- Slc25a4: ISO PMID:21958963
- Crh: ISO from CTD PMID:7477348; ISO PMID:7477348
- Hsd17b10: IEP PMID:11869808; ISO PMID:9338779 | treatment, IMP PMID:21307267
- Cass4: ISO from CTD PMID:30320580
- Cd36: ISO PMID:16563568
- Maob: ISO PMID:1627256; ISO from CTD PMID:21075085
- Adam17: ISO PMID:24792732 | onset, ISO PMID:29988083
- Lep: ISO from CTD PMID:20157255; ISO PMID:9755363 | treatment, ISO PMID:25296496
- Mapk9: ISO PMID:11208906
- Ccr1: severity, ISO PMID:14595653
- Tnfrsf1b: ISO PMID:20110607; ISO PMID:21978728
- Bptf: ISO PMID:9792236
- Eif2s1: IDA PMID:24315369; ISO PMID:16691116; ISO from CTD PMID:17406652 | severity, ISO PMID:16954686
- Il4: ISO PMID:20213229
- Ppargc1a: IDA PMID:22540007; ISO PMID:22510382 | disease progression, ISO PMID:19273754
- Serpinf1: ISO PMID:17073149; ISO PMID:28320113
- Tnfrsf1a: IMP PMID:17724122; ISO PMID:20110607; ISO PMID:21978728
- Mir296 (microRNA 296): ISO from CTD PMID:25992776
- Hspb1 (heat shock protein family B (small) member 1): ISO PMID:25772164
- Ercc3 (excision repair cross-complementing rodent repair deficiency, complementation group 3): ISO PMID:9714461
- Apoa1: resistance, ISO PMID:19863188; ISO PMID:20847045
- Mir212: ISO PMID:23585551
- Bdnf: ISO PMID:12654514; ISO from GAD PMID:15118671; ISO from CTD PMID:17344400; 2 more | onset, ISO PMID:18780967 | treatment, IEP PMID:30776009; ISO PMID:24877042; ISO PMID:33352241
- Atp7a: ISO PMID:20027333
- Ntn1: treatment, IDA PMID:30066400
- Igf1r: IAGP PMID:20409077; IEP PMID:18479783; IMP PMID:19487308; 2 more | severity, IMP PMID:16274856; ISO PMID:18479783 | treatment, ISO PMID:23562514
- Gapdh (glyceraldehyde-3-phosphate dehydrogenase): IDA PMID:17324518; ISO PMID:17324518; ISO PMID:17387692; 2 more | onset, ISO PMID:15507493 | susceptibility, ISO PMID:20864222
- Casp3: ISO PMID:10319819; ISO PMID:12633148; ISO from CTD PMID:18077176 | treatment, ISO PMID:29587274; ISO PMID:29642617; ISO PMID:29777699
- Tspan14 (tetraspanin 14): ISO from CTD PMID:33589840
- Cdc42: ISO PMID:10817927
- mt-Nd4: ISO PMID:10447460
- Slc30a6: ISO from CTD PMID:16580781
- Timp2: ISO PMID:12614934
- Mapk1: onset, ISO PMID:24334724 | treatment, IDA PMID:28079060
- Mfn2: ISO PMID:19605646; ISO PMID:28302704
- Slc1a2: treatment, ISO PMID:38078339
- Lrpap1: onset, ISO PMID:11425005
- Cyp19a1: ISO PMID:16882736; ISO PMID:18180323
- Cd33: ISO from CTD PMID:21460840
- Vegfa: ISO from CTD PMID:15732116; ISO PMID:15732116
- Nrp1: IEP PMID:34745215 | severity, ISO PMID:34745215
- Runx1: ISO PMID:20946940
- Ppara: ISO PMID:12938026
- Il3: ISO PMID:17934472; ISO PMID:18769539
- Ide: IMP PMID:12634421; ISO from CTD PMID:17192785; ISO PMID:26963025; 1 more | treatment, IDA PMID:30224067; ISO PMID:28157092; ISO PMID:28447730; 2 more
- Hsd3b2: ISO PMID:18180323
- Csnk1a1: ISO PMID:10514399
- Atp5po: ISO PMID:30266287 | treatment, IDA PMID:30266287
- Hspa1a: ISO PMID:15832029
- Nos1: ISO PMID:10964481; ISO PMID:12384247; ISO PMID:17418914 | susceptibility, ISO PMID:21098972
- Mir100 (microRNA 100): ISO from CTD PMID:25992776
- Mt3 (metallothionein 3): IEP PMID:16444595; ISO PMID:10595827; ISO PMID:1464312; 1 more
- Ephx1: ISO PMID:16630050
- Bax: ISO PMID:16265626; ISO PMID:17639989; ISO from CTD PMID:18077176; 1 more | treatment, ISO PMID:21585051; ISO PMID:29587274; ISO PMID:29777699
- Atp6v0e (ATPase, H+ transporting, lysosomal V0 subunit E): IEP PMID:23211594
- Agt: ISO PMID:21297254
- Eno1: ISO PMID:17387692; ISO from CTD PMID:19374891
- Mre11a: ISO PMID:15337312
- Adam2 (a disintegrin and metallopeptidase domain 2): ISO PMID:10686596
- Casp8: ISO PMID:12633148; ISO PMID:16772874 | treatment, ISO PMID:29642617
- Shc1: IEP PMID:15837797
- Ndufa5 (NADH:ubiquinone oxidoreductase subunit A5): IEP PMID:19760337
- Sncg: ISO PMID:18577885
- Pak1: ISO PMID:18347024
- Egf: ISO PMID:21875409
- Htr2a: treatment, ISO PMID:26889223
- Dbn1: IEP PMID:17912741; ISO PMID:8838578 | disease progression, ISO PMID:18338803
- Egfr: treatment, IMP PMID:23019586
- Pebp1: IEP PMID:15941609; ISO PMID:7770119 | onset, ISO PMID:10210891; ISO PMID:11853019
- Prkn: ISO PMID:19716418 | treatment, IMP PMID:24105468
- Htra2: ISO PMID:21163861
- Apoa4: IMP PMID:21356380; ISO PMID:16013913; ISO PMID:9272683
- Ngfr: IEP PMID:19334058; ISO PMID:10683291; ISO PMID:18780967; 2 more | treatment, IDA PMID:23545424; ISO PMID:19070649
- Tomm40: ISO from CTD PMID:27023435
- Pon3: ISO PMID:16319130
- Slc2a4: ISO from CTD PMID:24055495
- Apbb2: onset, ISO PMID:15714520
- Elk1: ISO PMID:20126313
- Grin1: ISO PMID:24156266
- Chrna4: ISO PMID:15465084
- Fabp3: ISO PMID:15068254
- Lipc (lipase C, hepatic type): ISO PMID:17175070
- Pdgfb: ISO PMID:22279551
- Casp2: ISO PMID:12633148
- Htr1a: ISO PMID:20508993
- Gstt1: onset, ISO PMID:17911365 | susceptibility, ISO PMID:10215103
- Pik3r1: onset, ISO PMID:12185156
- Ccl5: ISO PMID:18440671
- Hsd17b3: ISO PMID:18180323
- Drd4: ISO PMID:17182012
- Ace: ISO from CTD PMID:10643899; ISO from GAD PMID:15118671; ISO PMID:19080340
- Npy: ISO from CTD PMID:11709213; ISO PMID:8592643 | treatment, ISO PMID:22266216
- Plcg1: ISO PMID:8534418
- Mir146 (microRNA 146): ISO from CTD PMID:22099153
- Tfam: ISO from CTD PMID:17192785; ISO PMID:21799244 | susceptibility, ISO PMID:17537576
- C3: ISO PMID:22300950
- Hmgb1: IEP PMID:23905994
- Apoc1: ISO PMID:11825674; ISO from CTD PMID:29107063
- Hsf1: IEP PMID:24849358; ISO PMID:23665061
- Spred2 (sprouty-related EVH1 domain containing 2): ISO from CTD PMID:33589840
- Xrn1: susceptibility, ISO PMID:22984654
- mt-Nd1: ISO PMID:15075441; ISO from ClinVar PMID:15972314
- Trem2: ISO from CTD PMID:24663666
- Ncf2: ISO PMID:10873554
- Gsr: ISO PMID:10096042; ISO PMID:17721818 | treatment, IEP PMID:21376020; ISO PMID:19374888
- Ercc2: ISO PMID:9714461
- Mapt: ISO from ClinVar PMID:10514099; ISO PMID:11520987; ISO from CTD PMID:12852432; 3 more | onset, ISO PMID:18587238; ISO PMID:23116876 | treatment, ISO PMID:19252918; ISO PMID:27060945; ISO PMID:28342971
- Hfe: ISO from CTD PMID:15060098; ISO PMID:15060098
- Ager: IEP PMID:22745485; IEP PMID:23164356; ISO PMID:22415896; 2 more | treatment, IDA PMID:21593432
- Drd2: ISO PMID:11087905
- Hadhb (hydroxyacyl-CoA dehydrogenase trifunctional multienzyme complex subunit beta): ISO PMID:11430884
- Sorl1: ISO PMID:15313836
- C5ar1 (complement component 5a receptor 1): ISO PMID:12759460
- Pawr: ISO PMID:9701251
- Ndufb8: ISO PMID:14570706
- Prkcb: ISO PMID:8534418
- Ndufs3: onset, ISO PMID:28242297
- Akap5: ISO PMID:10460255
- Tph1: ISO PMID:15182943
- Atp5mg: ISO PMID:28474567
- Adam9: ISO PMID:24792732
- Nos2: IMP PMID:16908860; ISO PMID:12384247; ISO PMID:21163295
- Ntrk2: IDA PMID:21900882; ISO PMID:18780967 | treatment, ISO PMID:24877042; ISO PMID:33352241
- Ece1 (endothelin converting enzyme 1): ISO PMID:15340356
- Capn2: ISO PMID:9654354
- Cdk5r1: IMP PMID:24725413; ISO PMID:19154537; ISO PMID:28578378
- Cd40lg: IEP PMID:11755016; ISO PMID:11755016
- Sncb: ISO PMID:11578596
- Grin2b: ISO PMID:18983893; ISO PMID:24156266; ISO PMID:24292895
- Mt1: IMP PMID:22766972
- Brip1: ISO PMID:25391381
- Adipoq (adiponectin, C1Q and collagen domain containing): ISO PMID:20727007; ISO PMID:22213409
- Csnk1d: ISO PMID:10514399 | severity, ISO PMID:10814741
- Adam10 (a disintegrin and metallopeptidase domain 10): ISO PMID:23296102; ISO PMID:24792732; ISO from CTD PMID:30820047
- Eef2: ISO PMID:1331687
- Ctnnb1: IEP PMID:11226152; ISO PMID:15781969 | treatment, ISO PMID:12610652
- Casp1: ISO PMID:12633148
- Il6ra: ISO PMID:12664314; ISO PMID:20197062
- Cd2ap: ISO from CTD PMID:21460840
- Adra1a: susceptibility, ISO PMID:114750
- Ang: severity, ISO PMID:22449478
- Cib1: ISO PMID:15885068
- Slc8a3: ISO PMID:21382638
- Kcnma1: onset, ISO PMID:21480501
- Ncam1: ISO PMID:31028587
- Chrna7: ISO PMID:15465084; ISO from CTD PMID:18071042
- Mir708: ISO from CTD PMID:25992776
- Fgf1: ISO PMID:20079650
- Gsto2: onset, ISO PMID:14570706
- Ptgs1: IMP PMID:20157512; ISO PMID:10560656; ISO PMID:21701788
- Nog: IEP PMID:19463786
- Aph1b: ISO from CTD PMID:33589840
- Camk2a: ISO PMID:15621017
- Fgfr1: ISO PMID:9748519
- Becn1: IDA PMID:20863706; ISO PMID:18497889
- Gstk1: ISO PMID:28495476
- Mme (membrane metallo endopeptidase): IAGP from MouseDO; IEP PMID:12074840; IMP PMID:25991605; 4 more | onset, ISO PMID:28294061 | severity, ISO PMID:19606063 | treatment, IEP PMID:25416980; ISO PMID:20141738
- Nefm: ISO PMID:17687114
- Aldh2: onset, ISO PMID:15126281
- Mapk10: ISO PMID:11208906
- Abca7: ISO from CTD PMID:21460840; ISO from ClinVar PMID:25741868
- Vim: IEP PMID:19728994; ISO PMID:19728994
- Mdm4: disease progression, ISO PMID:23861893
- Aoc3: severity, ISO PMID:17393059
- C2: ISO PMID:22300950
- Jak2: treatment, IMP PMID:18813209
- Adnp: IDA PMID:18199809; IMP PMID:17720885
- Bmp4: IEP PMID:19463786
- Esr1 (estrogen receptor 1 (alpha)): ISO PMID:10558867; ISO from CTD PMID:17192785
- Slc18a3 (solute carrier family 18 (vesicular monoamine), member 3): IEP PMID:21333939
- Cd40: IEP PMID:21414686
- Bad: ISO PMID:9507158 | treatment, IDA PMID:15339646
- Vcp: ISO from ClinVar PMID:30279455
- Pcdh11x: ISO from CTD PMID:19136949; ISO from ClinVar PMID:29476165
- Ucp1: ISO PMID:24498895
- Mir132: ISO PMID:23585551
- Ptpn5: IEP PMID:16237174; ISO PMID:20427654 | severity, IMP PMID:20956308
- Sirt3: IEP PMID:23139766
- Pde2a: treatment, IMP PMID:22771768
- Il1a: ISO PMID:9775393 | disease progression, ISO PMID:11402127 | susceptibility, ISO PMID:10716257
- Hspa1b (heat shock protein family A (Hsp70) member 1B): disease progression, ISO PMID:12967056
- Cst3: ISO PMID:15907478; ISO from CTD PMID:17192785 | susceptibility, ISO PMID:18824671
- Abcc1: IMP PMID:25991605
- Gstm3: ISO PMID:15621212
- Fxyd6: IEP PMID:19760337
- Atm: disease progression, ISO PMID:23861893
- Uchl1: ISO PMID:14722078
- Calm4: ISO PMID:11470324
- Psen1 (presenilin 1): IAGP from MouseDO; ISO from ClinVar PMID:10075646; ISO from CTD PMID:15622541; 2 more
- Thbd: ISO PMID:15760641
- Cnp: IDA PMID:21918687
- Ikbkb: treatment, ISO PMID:24380241
- Il1b: ISO from CTD PMID:18675847; ISO PMID:18830724; ISO PMID:22963993; 2 more | onset, ISO PMID:16600299 | treatment, IEP PMID:29447949; ISO PMID:23378761; ISO PMID:24874542
- Igf2r: ISO from CTD PMID:15750215
- Klc1: susceptibility, ISO PMID:15364413; ISO PMID:19911314
- Plcb1 (phospholipase C, beta 1): IAGP from MouseDO; ISO PMID:8534418
- Abl1: IEP PMID:19700222; IMP PMID:19700222
- Drd3: ISO PMID:17182012
- Gcg: ISO PMID:23035082
- Tlr4: ISO PMID:16157451
- Reg1: ISO PMID:2394826
- Slc8a2: ISO PMID:21382638
- Mrtfa: ISO PMID:27387387
- Casp7: ISO PMID:12633148; ISO PMID:26621834
- Wwox: ISO from CTD PMID:30820047
- Abi3: ISO from CTD PMID:28714976
- Gsk3a: treatment, IDA PMID:18410522; IMP PMID:22623685
- Icam1: ISO PMID:12498973
- Aifm1: IEP PMID:24915960; ISO PMID:22536549
- Sod1: IMP PMID:22072713; ISO PMID:20027333; ISO PMID:22072713
- Drd1: ISO PMID:17182012
- Aplp2: ISO PMID:8086458
- Il2: ISO PMID:8915041 | severity, ISO PMID:8586980
- Slc2a3: ISO PMID:8179300
- Psen2: ISO PMID:10976645; ISO from ClinVar PMID:11723295; ISO from CTD PMID:12925374; 1 more | severity, ISO PMID:10976645
- Bche: ISO PMID:22012848; ISO from CTD PMID:23022600 | severity, ISO PMID:16973370
- Egr1: ISO PMID:21489990 | treatment, IEP PMID:21969301; IEP PMID:23642031
- Hspa9: IEP PMID:17050040; ISO PMID:17050040
- Hspd1: IEP PMID:22753410; ISO PMID:15802185; ISO PMID:22753410
- Prnp (prion protein): ISO from ClinVar PMID:10581230; ISO from CTD PMID:17192785
- Atp5f1a: ISO from CTD PMID:19374891 | onset, IEP PMID:19374891 | treatment, ISO PMID:25561935
- Pon1: ISO PMID:16319130
- Pparg: ISO from CTD PMID:15993441 | susceptibility, ISO PMID:17440948
- Bcl2l1: ISO PMID:9507158
- Ntrk1: ISO PMID:18780967 | disease progression, ISO PMID:21397006
- Mir375 (microRNA 375): ISO from CTD PMID:25992776
- Clock: susceptibility, ISO PMID:23357097; ISO PMID:23781009; ISO PMID:23912676
- Insr: ISO PMID:16627931; ISO PMID:18479783; ISO from CTD PMID:24055495 | treatment, IDA PMID:23011726
- Tap2: susceptibility, ISO PMID:16595160
- Il6st (interleukin 6 signal transducer): ISO PMID:10095017
- Klk6: ISO PMID:12074831; ISO PMID:12480753
- L1cam: ISO PMID:16298234
- Mir124a-3: EXP from CTD PMID:28867212
- Vsnl1: ISO from CTD PMID:25806004
- E2f1: ISO PMID:11939591
- Abca1: ISO PMID:15024730
- Mapk8: disease progression, ISO PMID:11208906
- Snrnp70: ISO PMID:24023061
- Apbb1: ISO PMID:10723070 | susceptibility, ISO PMID:12727304; ISO PMID:9799084
- Cav1: IAGP from MouseDO
- Dlst: susceptibility, ISO PMID:10227647
- Il10: susceptibility, ISO PMID:14746878 | treatment, IMP PMID:21803105
- Capn1: ISO PMID:11231011 | onset, ISO PMID:8622780
- Selp: severity, ISO PMID:21484243
- Ache: ISO PMID:16581404; ISO from CTD PMID:22944069
- Snrpa: ISO PMID:24023061
- Wt1: ISO PMID:12914969
- Gucy1b1: ISO PMID:15571982
- Esr2 (estrogen receptor 2 (beta)): IEP PMID:15916731; ISO PMID:15082146 | susceptibility, ISO PMID:15944651; ISO PMID:17132983
- Itpr1: ISO PMID:8819138
- Tpp1: ISO from CTD PMID:10320038
- Atp5f1d: ISO PMID:28474567
- Cftr: ISO PMID:14757935
- Nefl: ISO PMID:29368621; ISO PMID:29391125
- Foxo3: IEP PMID:23661003; IEP PMID:28157684; ISO PMID:23153928; 1 more
- Crp: IDA PMID:22202667
- Ngf: ISO PMID:21368378
- Adamts1: ISO from CTD PMID:30820047
- Gstm5: ISO PMID:18423940
- Syp (synaptophysin): IEP PMID:20847448; ISO PMID:20847448
- Nae1: ISO PMID:14557245
- Pon2: ISO PMID:11803456; ISO PMID:16319130
- Igfbp3: IEP PMID:24964199; ISO PMID:23473966 | treatment, ISO PMID:10399774
- Opa1 (OPA1, mitochondrial dynamin like GTPase): ISO PMID:19605646
- Bace1: ISO PMID:12824768; ISO from CTD PMID:16407166 | susceptibility, ISO PMID:12824768 | treatment, IEP PMID:29038004; ISO PMID:28763060
- Cast: IMP PMID:20595388; ISO PMID:19020018
- Mpo: ISO from CTD PMID:15023809; ISO from ClinVar PMID:25741868
- Plcd1: ISO PMID:8534418
- Phactr2: ISO PMID:20590401
- Dhcr24: ISO from CTD PMID:23042211
- Akt1: IEP PMID:18023354
- Hsp90aa1: ISO PMID:23948885
- Mt2: IMP PMID:22766972; ISO PMID:16914836
- Inpp5d: ISO from CTD PMID:30320580
- App: IAGP from MouseDO; ISO from ClinVar PMID:10097173; ISO PMID:11520987; 8 more | susceptibility, ISO PMID:16369530 | treatment, ISO PMID:29568075; ISO PMID:38078339
- Fyn: ISO PMID:14999081; ISO PMID:15708437
- Bcl2: ISO PMID:16265626; ISO PMID:17639989; ISO from CTD PMID:18077176; 1 more | treatment, ISO PMID:21585051; ISO PMID:26897372; ISO PMID:29587274; 1 more
- Trp53: IEP PMID:17581637
- Spint1: ISO PMID:9743567
- Cyp46a1: ISO PMID:12232784; ISO from CTD PMID:19286353
- H2-Eb1: ISO PMID:21473952
- Htr6: susceptibility, ISO PMID:10624811
- A2m: ISO PMID:12966032; ISO PMID:14675603; ISO from CTD PMID:15023809; 1 more | onset, ISO PMID:12133586
- Pck1: ISO PMID:17440948 | disease progression, ISO PMID:20574532
- S100b: IMP PMID:21080947; ISO PMID:20953641 | severity, ISO PMID:19705461; ISO PMID:20105309
- Fas: ISO PMID:11129341; ISO PMID:12742739
- Tdo2: treatment, IDA PMID:27190010
- Ass1: ISO PMID:11556547
- Dnm1: IEP PMID:20847448; ISO PMID:20847448
- Hras: ISO PMID:10661494
- Ncstn: ISO from CTD PMID:17192785; ISO PMID:19394408; ISO PMID:19840113; 2 more | onset, ISO PMID:11992262
- Serpine2: ISO PMID:2813392
- Plcg2: ISO from CTD PMID:28714976
- Tnf (tumor necrosis factor): ISO from ClinVar; ISO PMID:12962917; ISO PMID:16908746; 3 more | onset, ISO PMID:16516271 | susceptibility, ISO PMID:18992723
- Irs1: IDA PMID:22476196; ISO PMID:22476197; ISO PMID:22527777 | severity, ISO PMID:18479783; ISO PMID:24589556 | treatment, IDA PMID:23660953; IEP PMID:23011726
- Sod2: ISO PMID:16369462; ISO from CTD PMID:19374891
- Kl: treatment, IEP PMID:23973442
- Nck2: ISO from CTD PMID:33589840
- Apoe: ISO from ClinVar PMID:10213549; ISO from GAD PMID:15118671; ISO from CTD PMID:19734902; 1 more | susceptibility, ISO PMID:10027549; ISO PMID:20574532 | treatment, ISO PMID:20088507
- Map2: ISO PMID:22083255
- Epha1: ISO from CTD PMID:21460840
- Gsto1: onset, ISO PMID:14570706 | susceptibility, ISO PMID:20818931
- Ptk2b: ISO from CTD PMID:33589840
- Il33: IAGP from MouseDO
- Mcm2: IEP PMID:17070803; ISO PMID:19946466
- Vldlr: ISO PMID:7550352
- Abcb1a: IMP PMID:25991605
- Dpysl2: ISO from CTD PMID:19374891
- Dlg4: ISO PMID:24156266
- Grin2a: ISO PMID:24156266
- Ms4a4a: ISO from CTD PMID:21460841
- Slc30a4: ISO from CTD PMID:16580781
- Gsk3b: IMP PMID:11226152; ISO from CTD PMID:17409235; ISO PMID:19154537; 2 more | treatment, IEP PMID:22048123; IMP PMID:22623685; ISO PMID:27893738; 1 more
- Hmox1: ISO from CTD PMID:11144356; ISO PMID:7778849
- Hnrnpa1: ISO PMID:22628224
- Anxa5: IEP PMID:20648654; ISO PMID:20648654
- Nfe2l2: IEP PMID:23771816 | onset, ISO PMID:20064547 | treatment, ISO PMID:19805328; ISO PMID:22913737
- Hba-a1: ISO PMID:21428213
- Csf1r: ISO from ClinVar PMID:30279455
- Stat3: IDA PMID:18813209; ISO PMID:18813209
- Ghrh: treatment, IMP PMID:23211425
- Lpl: ISO PMID:10206232; ISO PMID:15331147; ISO PMID:16013913; 1 more | severity, ISO PMID:16965549
- mt-Nd2 (NADH dehydrogenase 2, mitochondrial): ISO PMID:1370613
- Ctss: ISO PMID:7717452
- Snca: ISO PMID:11572944; ISO PMID:18577885
- Acadvl: ISO PMID:25260493
- Pyy: ISO from CTD PMID:11709213
- Pgrmc1: ISO from CTD PMID:25390692
- Bace2: ISO PMID:22074738 | susceptibility, ISO PMID:16023140
- Ins2: ISO from CTD PMID:15750215; ISO PMID:17448147
- Iqck: ISO from CTD PMID:30820047
- Ddr1: treatment, IMP PMID:28863860
- Barhl1: ISO PMID:28956815
- C1qb: ISO PMID:1362796
- Ireb2: ISO PMID:16914832
- Parp1: IEP PMID:21616968; IMP PMID:22051244 | susceptibility, ISO PMID:17290104; ISO PMID:20486200
- Drd5: ISO PMID:17182012
- Tsc2: ISO PMID:16341938
- Epor: ISO PMID:17483696
- Mmp9: ISO PMID:17697439
- Eef1a2: ISO PMID:8750861
- Mmp2: ISO PMID:21875409
- Atf2 (activating transcription factor 2): ISO PMID:15878807; ISO PMID:9138733
- Grn: ISO from ClinVar PMID:16199547; ISO PMID:18565828; ISO PMID:19016491; 1 more | onset, ISO PMID:20142525 | severity, IEP PMID:19557827
- Aph1a: treatment, IEP PMID:29926633
- Adrb3: ISO PMID:17440948
- Aif1: IEP PMID:19084047; ISO PMID:16340083
- Ppp3r1: IEP PMID:21223993 | disease progression, ISO PMID:23727081
- Cox7c: ISO PMID:28474567
- Gnas (GNAS complex locus): ISO PMID:8012802
- Fis1 (fission, mitochondrial 1): ISO PMID:19605646
- Apod: ISO PMID:9751198
- Akr7a5: ISO PMID:11597610
- Uqcrc1 (ubiquinol-cytochrome c reductase core protein 1): ISO PMID:11130185; ISO PMID:26943237
- Cebpa: IEP PMID:21492414; ISO PMID:14769913
- Picalm (phosphatidylinositol binding clathrin assembly protein): ISO from CTD PMID:19734902
- Glud1: ISO PMID:16298240; ISO PMID:16341942
- Atr: ISO PMID:23861893
- Nudt1: ISO PMID:21538080
- Ptgs2: ISO PMID:21701788; ISO PMID:8892355; ISO PMID:9740394
- Tpi1: ISO from CTD PMID:19374891
- Gapdhs: ISO from CTD PMID:17192785 | onset, ISO PMID:15507493
- Glul: ISO PMID:12160938; ISO PMID:1361232
- Ep300: ISO PMID:23585551
- Hif1a: IEP PMID:21904637; ISO PMID:16627934

Shown not to apply (26):
- Apoa4 : no association, ISO PMID:10559562
- Nos1 : no association, ISO PMID:17418914
- Tnfrsf1a : no association, ISO PMID:17267158
- A2m : no association, ISO PMID:10319853; ISO PMID:10936700; ISO PMID:12966032
- Tnf : no association, ISO PMID:15468911; ISO PMID:18834925
- Mapt : no association, ISO PMID:19308965
- Grin2b : no association, ISO PMID:18303265; ISO PMID:18983893; ISO PMID:24292895
- Mme : no association, ISO PMID:11849775; ISO PMID:12527400; ISO PMID:17928142; 2 more
- Ncstn : no association, ISO PMID:11992262; ISO PMID:14642438; ISO PMID:15157994; 1 more
- Ldlr : no association, ISO PMID:16378661; ISO PMID:16741934
- Il6ra : no association, ISO PMID:20197062
- mt-Nd2 : no association, ISO PMID:1352971
- Lipc : no association, ISO PMID:17175070
- Pparg : no association, ISO PMID:18573313
- Ngfr : no association, ISO PMID:22236693
- Apoe : no association, ISO PMID:18057979
- Gsto1 : no association, ISO PMID:15917099
- Il1a : no association, ISO PMID:19158434
- Gsto2 : no association, ISO PMID:15917099
- Bdnf : no association, ISO PMID:16565926; ISO PMID:16627933
- Ppara : no association, ISO PMID:17850927
- Lpl : no association, ISO PMID:12133567; ISO PMID:27897113
- Lrp8 : no association, ISO PMID:20208369
- Apbb1 : no association, ISO PMID:11099823
- Plau : no association, ISO PMID:19889475
- Il1b : no association, ISO PMID:18830724; ISO PMID:20413850

Further genes annotated to more specific terms (2):
- Kif5c (kinesin family member 5C)
- Sorcs1 (sortilin-related VPS10 domain containing receptor 1)

Disease: Alzheimer's disease
A tauopathy that is characterized by memory lapses, confusion, emotional instability and progressive loss of mental ability and results in progressive memory loss, impaired thinking, disorientation, and changes in personality and mood starting and leads in advanced cases to a profound decline in cognitive and physical functioning and is marked histologically by the degeneration of brain neurons especially in the cerebral cortex and by the presence of neurofibrillary tangles and plaques containing beta-amyloid.
Identifier: DOID:10652
Synonyms: acute confusional senile dementia; AD; Alzheimer dementia (AD); Alzheimer disease; Alzheimer Sclerosis; Alzheimers dementia
Parent terms: is a dementia; is a tauopathy
Child terms with annotated genes: Alzheimer's disease 1 (6); Alzheimer's disease 2 (1); Alzheimer's disease 6 (1); Alzheimer's disease 4 (2); Alzheimer's disease 3 (3); Alzheimer's disease 17 (1); Alzheimer's disease 18 (1); Alzheimer's disease 9 (2); Presenile and Senile Dementia (6)
